Organism: Mus musculus
Source: Enrichr library TargetScan microRNA 2017
Set type: predicted targets of a microRNA
Resource: http://www.targetscan.org/

Genes (1882):
Mitf, Ermn, Gad1, Cplx2, Prdm8, Sys1, Arf3, Pcf11, Kcnmb4, Vps37a, Sema4a, Zbtb40, Ccdc50, Mrap2, Smpd3, Wdr37, Msrb3, Ralgps1, Btg1, Pnn, Unkl, Stk24, Kif5c, Sir2l1, Meis1,
Mtg1, Ccdc43, Nfe2l1, Antxr2, Rfc1, Tango6, Dennd1b, Rab3d, Map2, Ccbe1, Gpam, Susd2, Tex19.1, Clic4, Rnf166, Fmo1, Klk7, Cwf19l1, Lyrm2, Tardbp, Suv39h1, Ehhadh, Slc41a2, Tmem144, Crebbp,
Bend6, Otulin, Atp8b3, ZNF205, Zfp704, Spsb3, Slc12a5, Slit1, Vhl, Ptpn13, Smarca5, Peds1, Npat, Sel1l, Ikzf2, Tmx1, Cggbp1, Lemd2, Rbm4, Bhlhe22, Pgpep1l, C1ORF198, Krtap10-10, Trim44, Tcf12,
Vash1, Pgghg, Cdhr1, Atg13, Ippk, Fmo2, Psmd10, Ado, Cald1, Stard13, Arhgef39, Clip3, Cert1, Nr0b2, Tfap2b, Pebp1, Ngrn, Dock4, Uqcrb, Raf1, Usp53, Plcb4, Cpd, Myo5b, Cbx5,
Fasl, Rps6ka6, Nudt12, Zfp217, Acox1, Tmc1, Slc26a2, Zar1, Myh9, Prkn, Fam81a, Tomm5, Fbxo32, C1galt1, Pcsk5, Nipsnap1, Sv2a, Mobp, Fbxo36, Aldob, Rnf185, A1cf, Rgs18, Dennd2b, Snap91,
Hapln1, Taf4b, Arhgap26, Dnmt3b, Mysm1, Pde8b, Dlg2, Vopp1, Rhbdl3, Scml1, Corin, Apold1, Rps6ka2, Sh3d19, Smad6, Rmp64, Mycbp, Zbtb6, Camk2b, Cstf2t, Snrpb, Rgs6, C21ORF91, Pank1, Smarca1,
Npas3, Zfp148, Stard9, Heatr6, Proc, Ahctf1, Pgap1, Lynx1, Zhx3, Uri1, Lmnb1, Kpna6, Prrg2, Scnm1, Ensa, Col19a1, Creb5, Pld1, Hepacam2, Adcy2, Adam15, Pex6, Daam2, Gpt2, Tax1bp3,
Rs1, Lamtor2, Urgcp, Marchf5, Peg3, Kif26a, Pkia, Clcn5, Sema5a, Efr3b, Ythdc1, Zbtb39, Ap2b1, Olig2, Cyp2u1, Mcoln2, Scn2b, Rtl8b, Prkab2, Pcdh17, Mbd1, Mageh1, Slc38a4, Gabrp, F11r,
Zcchc8, Asb4, KIAA1211, Maco1, Bcl11b, Nmt1, Far1, Fgl2, Ampd3, C12ORF49, Gtf3c4, Gdf5, Fbxo11, Dsg2, Cxcr6, Rlim, Atad2, Trim39, Cdk19, Fbxl7, Luc7l2, Pogz, KIAA1107, Neil2, Ift57,
Rps6kc1, Adcy7, Fbxl17, Cfap44, Dpp8, Iqce, Mlana, Ambra1, Pars2, Iqgap1, Opn3, Mrps16, Ophn1, Mapda, Bcl7b, Myo1d, Cbx4, Rhbdd1, Lrrfip1, Ppp1r9a, Synj2bp, FCGR1A, Sspn, Dis3, Limch1,
Tmem201, Prtn3, Ctla4, Arhgap19, Dysf, Chm, Trib1, Lypd6, Fam135b, Cd274, Nudt13, Zfp512b, Golga4, Elfn2, Sltm, Matn1, Colgalt1, Enpp6, Aggf1, Mtmr7, Ccdc6, Cdc42ep4, Zfp14, Mrpl40, Impg2,
Inhbb, Capn13, Tprg1l, Grin2a, Ap3s2, Sec11a, Zfp532, Sgcd, Chl1, Grid1, C15ORF38-AP3S2, Frk, Sema3d, Ptgdr, Tmem233, Gne, Scmh1, Zfpm2, Chchd4, Rbm3, Lzts1, Galnt16, Zhx2, Per1, Zkscan5,
Enox2, KIAA1147, Atad1, Thyn1, C7ORF71, Glce, Bmf, C12ORF43, FAM133A, Cmtm4, Rps6kl1, Tomm70a, Evi5, Luzp1, Rab35, Krt9, Rnf182, Fra10ac1, Hdac2, Erc1, Pom121, Rab5a, Fzd2, Zfp655, Atg4a,
Gja3, Bri3bp, Cds2, Gja5, Paip1, Ppargc1a, Cpt1a, Nkain4, Crtc3, Pappa, Lsamp, Elovl3, Farp1, Itpr2, Tmem168, Scamp4, Ftmt, Aebp2, Hhip, Ddx42, Ldoc1, Vstm4, Acsm5, Gabarapl1, Sh3rf3,
Mllt11, Etv1, Otud4, Lair1, Nucks1, Wasl, Cnr1, Nin, Cdkl2, Cd47, Ap1g1, Dlgap2, Ywhaz, Iyd, Ppm1a, Phf14, Cdk10, Dgkb, Gli2, Sgpl1, Wdcp, Spata18, Kbtbd11, Brd8, Trpm6,
Slc30a4, Plek2, Npc1l1, Slc38a1, Gna12, Spint3, Dach2, Nhsl1, Tfap2c, Bnc1, Ccdc85a, Bcan, Gtf2h5, Calm2, Drosha, Stam2, Arg2, Trmt10a, Snap29, Eny2, B4galt5, Slc23a1, Lrrc58, Khdrbs2, Cd59a,
Ipcef1, Ky, Ceacam19, Tbl1x, Galnt15, Ddx54, Mapk1, Fam8a1, Exoc5, Nexmif, Cep85, Veph1, Celf6, Slc39a8, Rac1, Rcc1l, Mdfic, Zc2hc1a, Tlnrd1, Rfxap, Tmtc4, Cdh2, Timp3, Efcab3, Nav3,
Slc35d1, Lpp, Polm, Rbfox3, Spag8, Fads2, Srd5a2, Larp6, Hsf5, Ssx2ip, Tor1aip2, Ipo5, Bmp8a, Abcb11, Ctif, Ubxn4, Pxylp1, Fam168a, Atf7ip2, Desi1, Fzd3, Gfm1, Snx30, Rab11a, Peak1,
Zbtb8b, Msh3, Prelid2, Tyrp1, Plaa, Phf13, Axl, Arel1, Septin6, Ccnc, Rbm25, Lamtor3, Pclo, Wnt5a, Cryz, Ptgs2, Uchl5, KIAA1551, Ubd, Apoa5, Nfatc4, Ush1c, Cyp20a1, Cnst, Popdc1,
Cdk6, Max, Kctd16, Mylk2, Slc8a2, Ndnf, Cog5, Erc2, Chmp1b, Peg10, Daxx, Znrf2, Mras, Hycc2, Hira, Dsg1a, Fam234b, Fut4, Kifc2, Sh3bgrl2, Rhot2, Cadm2, Nox4, Plxdc1, Gdi1,
Armc10, Xrra1, Kcnv1, Fam98a, Nme6, Pi4k2b, Galnt18, Mlycd, Avpi1, Sptssb, Bmpr1b, Zc3h14, Xkr8, ZNF585A, Pnma2, Wfdc3, Efna5, Crkl, Cops8, Zfp770, Cntnap3, Ptch2, Arvcf, C5ORF24, Psma2,
Synj1, Nap1l1, Khnyn, Oga, Slc39a14, Hook1, Tbc1d12, Sbk1, Nsl1, Thbs2, Nadk, Pate4, Pikfyve, Foxo3, Xpnpep3, Cxcl12, Dcun1d5, NOTCH2NL, Ace2, Fam76b, Rps6ka1, Brd9, Cnnm3, Pafah1b2, Golt1b,
Mzt1, Plekha3, Osbpl11, Vash2, Sidt1, Rad23a, Wdr26, Nos3, Creb1, Ttc39c, Ctnnd1, Trim2, Crppa, Tmem39a, Slc27a3, Tsc22d2, Cdca7, Strn4, Phlpp2, Snca, Msl2, Bcl6, Colgalt2, Zmym2, Aff4,
Samd5, Hsdl1, Fam168b, Cdk12, Hs3st4, Nlrc3, Extl1, Akap13, Xiap, Ppara, Aqp8, Dcaf17, Igf1, Nt5c3, Slc9a6, Cend1, Gskip, Smarca4, Mllt1, Stk39, Nod2, Pum1, KCNK17, Naa50, Rnd3,
Frs2, Pdik1l, Vps13d, Dhx57, Ormdl3, Hyal2, Spryd7, Zbtb10, Keap1, Sco1, Rabgef1, Sema6d, Amfr, Il31ra, Icmt, Cadps, Cers6, Itga7, N4bp1, Bcl9, Fcrl1, Ptbp3, Tmem8b, Slc35b4, Brd3,
Tmem245, Ddx56, Kdm5a, Pard3b, C20ORF196, Socs6, C8ORF34, Tecpr1, SSX4, Cpsf7, Hlf, Stard7, Clrn1, Esrp1, Rasgef1c, Cldn1, Pdk3, Ago3, Cry2, Spef2, Adamts6, Rbm44, Erbin, Magea5, Bpnt2,
Gpm6a, TDRD10, Fam114a2, Foxj3, Plrg1, Slc30a9, Acadl, Gdap2, Ncan, Loxl4, Dgkd, Tomm20, Nipa1, Ero1b, Rbfa, Selenop, C22ORF46, Zkscan3, Sgsm1, Glg1, Sema3a, Dkk2, Mrps33, Stambp, Nfat5,
Jazf1, Hnf4a, Plek, Ago1, Tasor2, Rad21, C6ORF62, Shroom4, Lepr, Dcun1d4, Dipk1a, Bahcc1, Siral2, Ankrd11, Dcaf5, Nisch, Pip4k2b, Adipor2, Sct, Zdhhc20, Slc35f3, Mmaa, CYP4F11, Klhdc7a, St6galnac6,
Adgrf2, Ltb4r2, Ubox5, Atxn7l3, Abi1, Mms22l, Adat2, Nudcd2, Pkhd1, Dedd, Dhtkd1, Fstl1, Fam241a, Nanos1, Pnrc1, Hvcn1, Spag16, Hif1an, Mr1, Trim25, Nab1, Nfib, Arhgef33, Lsm14a, Trip11,
Acyp2, Lgals8, Phf8, Fcmr, Slc24a2, C1d, Gins4, Tcta, Heatr1, Atg12, Disp2, Ppp6r1, Ptprj, Gnl1, Ddhd1, Zbtb41, Lad1, Rab10, Fmr1, Mrc2, Nkpd1, Cped1, Atxn1, Grin3a, Api5,
Tekt2, Kdsr, Ngfr, Ppm1l, Pkd1l2, Dcaf6, Polr3f, Rimkla, Katnal1, Sirpa, Zfp618, Mgat3, Cd79b, Stn1, Enpp4, Dtna, Tcaf1, Glb1l2, Znrf1, Myo15a, Slc6a4, Kcnd2, Tent2, Spock2, Pdyn,
Aass, Chchd7, Tmem182, Zc3h18, Slc7a8, Ndufaf4, Dnaja2, Elmo1, Rnf169, Asap1, ZNF324B, ZNF275, Prox1, Notch3, Lin28b, Fam169a, Nipal3, Ssr1, Hsd11b1, Hipk2, Zbtb34, Tenm1, Rnf112, Saraf, Gabrg2,
Tcf24, Rai14, Pkn2, Scamp1, Ppp2r5e, C5ORF63, Nudt19, Kank4, G6pc1, Klhdc8a, Shisa7, Csrnp3, Alpk3, Nek9, Id1, Tmem71, Nxph1, Phox2a, Cdadc1, Itch, Jph3, Ddx52, Arhgap29, Tnks, Nxt2,
Sucnr1, Pink1, Tagln, Ppp2r2c, Pcbp2, Mtpn, Rhobtb3, Mtf1, Hsd17b12, Chodl, Trp53inp2, Ptprd, Gpc4, Tet1, Itpripl2, Kpna1, Cic, Hoxa9, CNTD2, Rab5b, Zfp46, Ddx23, Scrt1, Fshb, Tbk1,
Aoc3, Dlx6, Samd12, Ganc, Hnrnph3, Hps5, Kdm7a, SSX3, C2ORF71, Cystm1, Tpm1, Parm1, Rbm12, Sync, Gga3, Fos, Nfyb, Rab27b, Gm2a, Akna, Lss, Timm8a1, Ell, Agps, Purb,
Irf6, Hpse, Dhrs7b, Orc3, Cd96, Mfap3l, Tmed7, Nus1, Zbtb46, Cxadr, Spata6l, Eif4ebp3, Cwc15, Slc25a24, Wdfy1, Syncrip, Macc1, SSX4B, Zbtb45, Pde11a, Rmdn1, Heyl, Bcl6b, Dstyk, Rprd2,
Moap1, Clba1, Rho, Stxbp5l, Map4k3, Kcnd1, Stum, Adamtsl1, Aldh1a2, Eps8l3, Cnp, Abca1, Gbp5, Dsc1, Rcn1, Glipr1, Mcoln3, Ca5b, Mtx3, Tusc3, Eef2, Tmtc1, Relch, Slc15a5, Cacnb2, Irs2,
Wsb2, Tmed10, Rab36, Osbpl8, Sh2d1a, Snrpa, Pctp, Podxl, Clec7a, Cfap263, Slc5a1, Dyrk3, Nhlh1, Cd63, Klhdc10, Rdh10, Rft1, Btbd3, Arnt, Mtf2, Opa3, Dtx4, Ppfia4, Dpy19l4, Fryl,
Rnf128, Gjb4, Map3k1, Myocd, Acadvl, Ube3b, Cog2, Khdrbs1, Chka, Tpd52l1, Cgnl1, Acvr2a, Rbfox2, Spice1, Mier2, Tmed5, Arhgap5, Celf4, Ablim1, Ctnna1, Rbak, Ccdc83, Mbd5, Depdc1b, Ubl4a,
Oprl1, Ptgis, Glcci1, Cep57, Sprn, Utrn, Gdap1, Gosr2, Ptpn11, Tsn, C16ORF72, Fnbp1l, Zeb1, Ccdc14, Nbl1, Prx, Smim12, Mtss1, Thsd7a, Per3, Rab6a, Wls, Hs6st3, Fbxo28, Pdhx,
Plagl2, Trpv4, Tspo2, Cldn2, Smad2, ARGFX, Ccdc47, Kmt5c, Nrcam, Lmln, Diablo, Nrip1, Paqr8, Dnal1, Fzd4, Gapvd1, Mafk, Zmat3, Dcaf10, Skic3, Lcp1, Slc2a3, Ssh1, Zfhx4, Tmem154,
Bend2, C18ORF63, Zfp322a, Pgr, Tfcp2l1, Rnf180, Atrn, Rax, Kdelr2, Amotl2, Entpd7, Tmem65, Cops2, Nyap1, ZNF585B, Cyfip1, Amd1, Slc9a2, Hhla1, Atad2b, Ipo8, Slc22a15, Irak2, Nfatc1, Ptger3,
Rnf139, Cyb5rl, Syt4, Zmat4, Fbxo9, Zzef1, Stc1, ZNF169, Slc5a7, Clcn4, Stard4, Cgref1, Jpt1, Rptn, Dhdds, Bivm, Vwa8, Tnrc18, Baalc, Sh3tc2, C17ORF58, Cep85l, Trpc4ap, Nipal4, Sytl4,
Nt5dc3, Angpt1, Lactb, Cacna1c, Ccdc3, Pnma8b, Unc5d, Msra, Myl12b, Ddr1, Ash1l, Trim35, Marchf6, Spata6, Tmem127, Colec12, Zfp367, Cdc50a, Gcc2, Pak3, C9ORF139, C11ORF58, Psd3, Cul4a, Khk,
Stox2, Fcna, Plekhb1, Nudcd3, Btbd7, Adad2, Ddx46, Abl2, C3ORF67, Ddr2, Opa1, Gria1, ZNF197, Rarb, Yes1, Mfhas1, Lmx1a, Cers2, C1ORF226, Nlgn3, Sp6, Stx2, Gnb1l, Pbx1, TVP23C-CDRT4,
Vma21, Erlin1, Lancl1, Raph1, Bahd1, Mal2, Jarid2, Ube4a, Zc3hav1, Snai1, Gpc6, Atxn7, Klf13, Zdhhc3, Myrf, Syp, Cyp11a1, Ivns1abp, Mavs, Ptprt, Nckap5l, Zc3h7b, Pcsk1, Kcnq3, Vapa,
Emcn, C1ORF27, Entrep3, Hbs1l, Vip, Itga6, Impact, Wdr72, Asah1, Timm44, Ier5, Pthlh, Crebl2, Rapgef5, Acaa2, Ipo7, Adgrl1, Il33, Fyco1, Peli3, Ptges3, Mtus2, Bbs2, Adamts5, Arhgef4,
Stx4a, Senp6, CNTNAP3B, Fam219b, Slc12a4, Zc3h6, KIAA0930, Prkacb, Dnajc27, Zfp746, Dhx58, Sptb, Cobl, Brap, Zfyve27, Setd2, Bmp8b, Atp6v1c1, Ccdc59, Ildr2, Cpeb3, Ppip5k1, Ino80d, Tmod2, Nfasc,
Ccdc126, Trim40, Gtf2e1, Pdk1, SRSF8, C1ORF21, Amot, Aif1l, Psmd13, Fam199x, Eif1ax, Crispld2, Ypel4, Fhod1, Lamp2, Aplnr, Sar1b, Zc3h13, Stc2, Snx13, Sh3bp2, Dixdc1, CHST6, Mtpap, Mxd4,
Vcpip1, Dlx1, Ptpn14, Marchf9, Syndig1l, Foxo1, Fubp1, Kcnk10, Dcp2, Sptlc2, Rmdn3, Gspt2, Ric8b, Snrpa1, Dusp26, Ip6k1, Amt, Neo1, Stxbp5, Zfp90, Camsap1, Acvr1c, Fam163a, Fkbp7, Map3k2,
Trim58, Tomm22, Chst5, Ptprg, Chst1, Gigyf2, Rnf2, Gria4, Tspan3, Tram1, Gfra1, Chuk, Gabrb3, Mbnl3, Shank3, Cpm, Il20ra, Ldlrad2, Naaladl2, Chrna5, Ipo9, KRTAP9-9, Map7, B3galnt1, Pnp,
Rnf157, Hyou1, Slc31a1, Tmem11, Ncam1, Slc4a1, Ror1, Rora, Rngtt, Dzip3, Dennd5b, Heca, Golph3, Mtss2, Sdhc, Ikbip, Ppp3r2, Arl5b, Adamts2, Abhd17b, Sstr2, Kdm2b, Zfp629, Sf1, Sec24a, Nmrk1,
Rubcn, Slamf8, Prnp, Zic3, Ppargc1b, Cd83, KIAA0408, Eif4ebp2, C5ORF51, Ino80, Srp9, Nrk, Nap1l4, Ubn2, Kansl1, Clmn, BAGE2, Kitl, Oprk1, Elac2, Olfml1, Cacfd1, Samd4, Lpxn, Zfp667,
Lbh, Ryr2, Slfnl1, Tmem18, Trak2, Hmgb2, Tcf7l2, Ccdc141, Vps13c, Celsr3, Arhgef6, Grm5, Phf23, Lpin3, Pknox2, Slc17a6, Rasgrp1, Cnn2, Slmap, Snx1, Specc1l, Bmpr2, C17ORF102, Wdr20, Rab4a,
Cep20, Ppcdc, Yaf2, Crnkl1, Nek11, Nup50, Anks1b, Camk2d, BAGE3, Arhgef9, Hmgb1, Cnksr3, Rrm2b, Spats2l, Pgm1, Wasf3, Dmc1, Shisa9, Thbd, Sike1, Cdc42se1, Cd109, Magt1, Slc1a4, Rbm15b,
Mapk9, Hacd4, Tbl1xr1, Kmt5a, Epha5, Ears2, Plxna4, POM121C, Zc3h12c, Myoc, Cd300lg, Slc25a12, Naa38, Rbm41, Pde10a, Rassf5, Hpgds, Arl14ep, Ntn1, Stmn4, Chd2, Ntsr1, Spag4, Col4a1, Foxk2,
Mettl8, Adam22, Mdga1, Stx3, Epc2, Piwil2, Eps8l2, Eif2s1, Cpeb1, Parp16, Man2a2, Usp31, Cul5, Sfmbt2, Lmx1b, Tomm40l, Dctn5, Prkca, Pdlim5, Stim2, Skap2, Sec62, Borcs6, ZNF324, Seh1l,
Snx29, Epha4, Slc2a13, Xpr1, Ppp4r4, Phf21b, Diras2, Frem2, Tk2, Iqsec3, Rpl15, Trappc10, Adcy6, Usp9x, Nap1l3, Serpinb13, Cdc50b, Dlg1, Kctd9, Mcmbp, Mrpl35, Slitrk1, Zxdc, Aff3, Maml2,
Tmtc3, Hs3st5, Pef1, Rasl10a, Xylt1, Maskbp3, Adrb2, Ppp3cb, Fbn1, Pet117, Ptpn1, Myog, Atox1, Arsi, Trpc1, Tufm, Ccdc88a, N4bp3, Pde3b, Arhgef12, Mtcl3, Nptxr, Itga1, Pdk2, Mfsd11,
Cdrt4, Dennd1a, Rnf144a, Chst11, Cspg4, C17ORF75, Tnrc6c, Fscn1, Hcn3, Itga3, Slc16a12, Taok2, Negr1, Bfar, Igfbp5, Tnfsf15, Lhfpl3, Zfp445, Rassf4, Phyh, Atp2b1, Dcp1a, Trp73, Gal, Steap2,
Tars1, Slc6a17, Bbs9, Hmg20a, Adrb1, KRTAP9-4, Slc7a2, Prkaa2, Shc4, Kbtbd12, Nlgn1, Prickle2, Slc9a9, Mapre2, Fat3, Pkd2, Ulk2, Pml, Synpo, Afg3l2, OR11A1, Hexim1, Cep70, Flvcr1, Nfic,
Actr1b, Ercc4, Hid1, Tspan11, Rfx8, Csgalnact2, Smad3, Snrnp200, Mid2, Map1b, Neurod1, Ell2, Igf1r, Pid1, Ccr2, Mmab, Lrp8, Bend3, Ssh3, Meaf6, Zfp518b, C15ORF53, Srsf2, Klhl20, Aadacl3,
Endod1, TPD52L3, ZNF397, Plekhg7-ps1, Ncald, Spata2l, Septin11, Rragc, Kras, Fxn, Marchf2, Obscn, Armc8, Slc34a1, Ralgps2, Arih1, Ccdc81, Cwf19l2, Atrnl1, Asgr2, Traf6, Rapgef4, Gcnt4, Fastkd2, C1qtnf7,
Macrod2, S100pbp, Clybl, Usp54, Siah3, Dnaaf11, Ap1s2, Col9a2, Pdcd6ip, Gpr61, Gldn, Larp1b, C8ORF58, Tppp, Xpo5, Snx33, Stx1b, Zeb2, Nova1, Ammecr1, Acsl6, Pfas, Csn2, Micu3, Sestd1,
Ptcd3, Lclat1, Sowaha, Ube2j1, Mtg2, Pkd2l2, Zdhhc21, Gatad2b, Slc1a2, Kank2, Gnpda1, Rufy1, Cys1, Ubl3, Slc37a1, Parn, Emb, Rasal2, Rbsn, Lrig3, Tmtc2, Spag6, Ehbp1l1, Ap2a2, Crtac1,
Onecut2, Papola, Olfml2a, Tollip, Zscan25, Smim8, Katnbl1, Pola2, Ttc23l, Thsd7b, Uqcc3, Nup210, Samsn1, Fam216b, Plekhf2, Ccdc124, Copz1, Dnajc21, Ubtd2, Bicral, Cyth3, Sepsecs, Itih6, Ylpm1, Cep170,
Mecp2, Rtl3, Wnt2, Actc1, Fam20c, Mfn1, Fbxl3, Jade2, Zbtb5, Cnot4, Rrp7a, Ush1g, Wasf1, Ret, Cox6c, Mkln1, Zmym3, Rbm28, Patl1, Cyp4v3, Cpox, Idua, Sycp2l, Pbxip1, Zswim7,
Usp1, Selenoi, Ndrg4, Pdrg1, Nek7, Gpr158, Ankrd12, Frrs1l, Plekhh2, Rbm22, Ccnj, Ppp3r1, Slc36a2, Lrat, Hdac11, Slc36a4, Cyria, Exph5, Taf5l, Ccng2, Hapln4, Galnt7, Ebf1, Entrep2, Lamb1,
Rtkn2, Tmem185b, Tmem121b, Phf20l1, Igf2bp3, Nebl, Fbxo24, Abhd5, Smad1, Rcc1, Poglut1, Fcgr2b, Eif3a, Slc5a8, Rad51b, Slc25a13, Asb1, Cyb5b, Bltp3a, Nedd9, Tek, Serinc5, Drc1, Pou2f1, Pask,
Zc3h4, Ccnyl1, E2f6, Psip1, Tial1, Zfp407, Smarcd2, Tacr1, Pik3c2a, Gpr26, Atp8b2, C3ORF70, Atg7, Tlcd4, Cobll1, Fbxo8, Hmgxb4, Gpd1l, Uros, Gprc5a, Urm1, Atp2b3, St8sia3, Mcts1, Rab14,
Snupn, Chmp7, 2900026A02Rik, Rcor1, Bcl2l10, Maneal, Sp7, Srf, Ctdnep1, Dbndd1, Irf4, Zfp827, Palm, Septin3, Pura, Zcrb1, Med13, Hif3a, Ccnt2, Tdrd5, Afdn, Hspa4l, Cpeb2, Afap1l1, Trim26,
Pip5k1a, Mmgt1, Aak1, Ppfia2, Tnfaip3, Mospd1, Adamtsl3, Robo2, Pmf1, Gid4, Emc1, Nsd1, Kcns1, Ube2d3, Ubl4b, Kcnc1, Hells, Nt5c2, Mrpl30, Otud3, Trim67, Abca13, Tlcd5, Vcpkmt, Ankrd16,
Sntb1, Twf1, Lamc2, Cilk1, Megf9, Bbs4, Hnrnpu, Chid1, Prc1, Vwa1, Ntrk2, C3ORF52, Plcl1, Kctd20, Prickle1, Uqcrh, Grik3, Stx16, Fignl1, Lmna, Gabpa, Garin1a, TMEM257, Tln2, Ube2v2,
Rffl, Elk4, Ndrg3, Tspan14, Plxnc1, Nipsnap3b, Wscd2, Camk1g, Appl1, Fam20a, Pcdh18, Rab21, Socs4, Cxcr1, Slc25a38, Ticrr, Vasn, Srgap3, Fbxw2, Tmem169, Pkig, Pax7, Tex15, Gpx8, Zbed4,
Kynu, Padi2, Tbcel, Arhgap18, Ghsr, Slc35f1, Rbm18, Ppp1r13b, Rab11fip2, Zim3, Exoc7, Setd7, Daam1, Kcnn3, Trpv1, Cyp4b1, Chst12, Enkur, Marveld1, Kxd1, Slc25a43, Jade1, Sned1, Vcan, Hars2,
Cnot6l, Srgn, Stxbp3, Nos1ap, Dpyd

Gene set: mmu-miR-880
